PMC9461288-13287 2022 3160 MOESM2 ESM.xls-down HE Vs DE-Unnamed 14
Homo sapiens, Enrichr library Rummagene signatures

Study: PMC9461288
Set type: gene sets mined from supplementary tables of open-access papers
Resource: https://rummagene.com/

Labelled down (167):
AASS, ABHD17B, ACACA, ACTG1, ACTR3B, ADAM22, ADCY2, AHSA1, ALDH3A2, AP1S2, ARHGAP23, ATXN7L1, AZIN1, CCNB1IP1, CCNG1, CENPO, CEP85, CHAF1A, CNTNAP3, CNTNAP3B, CNTNAP3C, COX7C, CTSC, DAZAP1, DDAH1,
DDX11, DDX11L8, DDX12P, DHCR24, DIPK2A, DNAJB6, DNMBP, DNMT3B, DYNC1LI1, ECPAS, EEF1B2, EFTUD2, EIF2AK2, EIF2AK4, EIF3E, EIF4A1, EIF4A2, ENOPH1, ESPL1, FAM216A, FANCL, FBXL16, FKBP5, FUBP3, G3BP1,
G3BP2, GCA, GFM2, GFPT2, GMDS, GNA14, GNB4, GPC4, GPC6, GRID2, GRTP1, H1-3, HACE1, HELLS, HELQ, HNRNPA2B1, HPRT1, HSP90AA1, HSP90AA4P, IFITM2, IFITM3, ILF2, IPO5, ITPR2, JADE1,
JARID2, KDM4A, KIAA0586, KSR1, LAPTM4B, LARP7, LAS1L, LCLAT1, LDHB, LPAR3, LRPPRC, MAGI2, MAGOH, MBTD1, MCM7, MDN1, MRPL3, MSH2, MTHFD1, NBEA, NDUFAF3, NELL2, NETO2, NOP56, NR3C1,
NUCLEOLIN, NUSAP1, PABPN1, PAK1, PDK1, PHC1, PIGB, POLE, POLR3G, PPIA, PRKRIP1, PRRC2B, PSD3, PSMB1, PTAR1, PTBP2, PTGES3, PTPRG, PTPRS, RCL1, RPL27A, RPL7A, RPS4X, RPS8, RRP1B,
SACS, SAMHD1, SEC22A, SEPHS1, SERINC2, SHC3, SLC47A1, SLC47A2, SNRPN, SNU13, SNURF, SNX5, SOD2, SORCS1, SRSF5, SS18L2, STAT3, TCP1, TKT, TMEM132D, TMEM63A, TRA2B, TRAP1, TSPAN12, TTC39C,
UBB, UQCRH, UQCRHL, URB1, USP13, USP32, USP44, USP6, VASH2, VCL, VWCE, WDR19, XPR1, XRCC5, XRN2, YWHAE, ZNF483
